# Absent fifth metatarsal

Organism: Homo sapiens
Source: Human Phenotype Ontology gene annotations

A developmental abnormality characterized by the absence of the fifth metatarsal bone.

Genes with this phenotype in their diseases (1):
- ERI1 (exoribonuclease 1): Hoxha-Aliu syndrome (OMIM:620662, 1/1)

Identifier: HP:0008079
Synonyms: Absent 5th long bone of foot; Absent 5th metatarsals; Aplasia of the fifth metatarsal bone
Parent terms: is a Absent metatarsal bone
